Organism: Xenopus tropicalis
Source: Gene Ontology annotations
Aspect: molecular function
Evidence codes: IEA electronic annotation

Genes annotated directly (1):
- mogs: enables, IEA

Further genes annotated to more specific terms (14):
- gabpb2 (GA binding protein transcription factor subunit beta 2)
- pgghg
- lct.2 (lactase, gene 2)
- si (sucrase-isomaltase)
- gabpb1 (GA binding protein transcription factor subunit beta 1)
- agl (amylo-alpha-1,6-glucosidase and 4-alpha-glucanotransferase)
- gba3
- lctl (lactase like)
- lct (lactase-phlorizin hydrolase)
- ganab
- gaa
- gba2
- sap130 (Sin3A associated protein 130kDa)
- ganc

GO term: glucosidase activity
Catalysis of the hydrolysis of glucosyl compounds, substances containing a group derived from a cyclic form of glucose or a glucose derivative.
Identifier: GO:0015926
Parent terms: is a hydrolase activity, hydrolyzing O-glycosyl compounds
Child terms with annotated genes: beta-glucosidase activity (5); protein-glucosylgalactosylhydroxylysine glucosidase activity (1); alpha-glucosidase activity (9)
